PD139596
Homo sapiens, Probes & Drugs

Targets (4):
- F13A1 (coagulation factor XIII A chain): covalent; biochemical pActivity 5.48
- TGM1 (transglutaminase 1): biochemical pActivity 5.75
- TGM2 (transglutaminase 2): biochemical pActivity 7.58
- TGM3 (transglutaminase 3): covalent
